Organism: Homo sapiens
Source: Human Reference Atlas ASCT+B tables
Organ: placenta full term
References: doi:10.1016/j.placenta.2007.11.003; doi:10.1053/plac.2000.0559; PMID:8014121

Gene markers (3):
CD163 CD68 FCGR1A

Cell type: Hofbauer cell, placenta full term
Located in: villous mesenchyme
